Set: glucosidase activity (GO:0015926)
Species: Danio rerio
Database: FishEnrichr library GO Molecular Function 2018
Set type: genes annotated to a Gene Ontology molecular function

Genes (9):
- gaa (alpha glucosidase)
- gba2 (glucosylceramidase beta 2)
- gba3 (glucosylceramidase beta 3)
- kl (klotho)
- klb (klotho beta)
- lct (lactase)
- lctla (lactase like a)
- lctlb (lactase like b)
- mogs (mannosyl-oligosaccharide glucosidase)
